Organism: Homo sapiens
Source: Enrichr library Rare Diseases AutoRIF ARCHS4 Predictions
Set type: genes associated with a disease
Resource: https://amp.pharm.mssm.edu/geneshot/

Genes (200):
ABCD1 ACSL1 ADAM8 ADGRE2 ADORA2A AMPD3 ANAPC2 ANXA11 AP5B1 AP5Z1 APOBR AQP9 ARAP1 ARHGAP27 ARHGAP30 ARHGAP4 ARHGAP45 ARHGEF11 ARHGEF2 ARRB2 ARSA BCL3 C1QC C2 C5AR1
CCR1 CCR5 CCRL2 CD14 CD274 CD4 CD40 CD68 CEBPB CHMP4B CLASRP CLCN7 CRTC2 CSF1R CSK CTDSP1 CTSZ CXCL16 CYBA CYTH1 CYTH4 DENND4B DHX58 DNM2 EFHD2
EHBP1L1 EHD1 ELF4 ELL EMILIN2 EML3 FBRS FCGRT FLVCR2 FMNL1 FURIN GAA GAK GBP2 GMIP GNAI2 GPR132 GPR84 GPSM3 GRAMD1A GRINA GRK2 GRN HCK HCLS1
HELZ2 HLA-A HLA-E ICAM1 IFI30 IFNGR2 IKBKG IL10RA IL1RN IRAK2 IRF5 ISY1-RAB43 ITGAX KLF13 LAPTM5 LCP2 LGALS9 LILRB1 LILRB2 LILRB3 LILRB4 LITAF LRCH4 LYN MAN2B1
MAPKAPK2 MGAT1 MINK1 MMP19 MOB3C MX2 MYO1G MYO9B NADK NCF1 NCF1C NCF2 NFKB1 NFKB2 NFKBIE NINJ1 NOD2 NUCB1 OGFR OSCAR PARP10 PARP12 PFKFB3 PIK3AP1 PIK3R5
PILRA PIM3 PLAUR PLCB2 PLEKHM2 PLEKHO1 PLEKHO2 PML PNPLA6 PPM1M PPP1R12C PPP1R18 PPP1R9B PPP6R1 PRKCD PSAP PTK2B RAB35 RAPGEF1 RELB RHOG RIN3 RNF19B RPS6KA1 RXRA
SBNO2 SECTM1 SH3BP1 SHFL SIGLEC1 SIGLEC9 SIRPA SLAMF7 SLC15A3 SLC2A6 SLC43A2 SLC66A2 SMAP2 SOCS1 SPHK1 SPI1 SQOR STAT5A STAT6 STK40 STX11 STXBP2 SUN2 TAP1 TBC1D2B
TCIRG1 THEMIS2 TICAM1 TLR2 TMBIM1 TMEM127 TNFAIP2 TNFRSF14 TNFRSF1B TNIP1 TOM1 TRAF1 TRIM25 TYK2 TYMP TYROBP UNC93B1 USF2 VASP VAV1 WAS WBP2 WDR81 ZC3H12A ZNF710

Gene list: Cutaneous larva migrans
